Set: PMC3889810 F6
Species: Homo sapiens
Database: Enrichr library PFOCR Pathways 2023
Study: PMC3889810
Set type: genes read from a pathway figure of a published paper
Resource: https://pfocr.wikipathways.org/

Genes (14):
- DHCR7 (7-dehydrocholesterol reductase)
- FDFT1 (farnesyl-diphosphate farnesyltransferase 1)
- FDPS (farnesyl diphosphate synthase)
- HMGCR (3-hydroxy-3-methylglutaryl-CoA reductase)
- HMGCS1 (3-hydroxy-3-methylglutaryl-CoA synthase 1)
- IDI1 (isopentenyl-diphosphate delta isomerase 1)
- LSS (lanosterol synthase)
- MVD (mevalonate diphosphate decarboxylase)
- MVK (mevalonate kinase)
- NSDHL (NAD(P) dependent 3-beta-hydroxysteroid dehydrogenase NSDHL)
- PMVK (phosphomevalonate kinase)
- SQLE (squalene epoxidase)
- SREBF1 (sterol regulatory element binding transcription factor 1)
- SREBF2 (sterol regulatory element binding transcription factor 2)
